Organism: Homo sapiens
Source: DisGeNET, curated associations
Class: Sign or Symptom

Associated genes (7):
- ABCB1 (ATP binding cassette subfamily B member 1): score 0.34; CTD; 1 papers
- TACR1 (tachykinin receptor 1): score 0.32; CTD; 1 papers
- GNRH1 (gonadotropin releasing hormone 1): score 0.30; CTD; 1 papers
- IFNA2 (interferon alpha 2): score 0.30; CTD; 2 papers
- IFNG (interferon gamma): score 0.30; CTD; 1 papers
- SLC5A6 (solute carrier family 5 member 6): score 0.30; GENOMICS_ENGLAND; 1 papers
- ASPG (asparaginase): score 0.30; CTD; 1 papers

Disease: Vomiting
UMLS: C0042963
